# HHLA2

Organism: Homo sapiens
Source: miEAA, miRTarBase mature

microRNAs (16):
hsa-miR-4635, hsa-miR-5190, hsa-miR-3133, hsa-miR-219b-5p, hsa-miR-6892-5p, hsa-miR-1248, hsa-miR-1257, hsa-miR-524-5p, hsa-miR-4697-3p, hsa-miR-548n, hsa-miR-654-3p, hsa-miR-431-5p, hsa-miR-548l, hsa-miR-4276, hsa-miR-520d-5p, hsa-miR-548b-3p
